Mta2 (metastasis-associated gene family, member 2)
Mus musculus, TFLink, small-scale evidence

Targets (1):
- Fshr (follicle stimulating hormone receptor): inferred by curator [TRRUST]; PMID 29087512, 23086931
